cytoplasmic microtubule plus-end
Candida albicans SC5314, Gene Ontology annotations

Any microtubule plus-end that is part of a cytoplasmic microtubule.

Identifier: GO:1904511
Synonyms: growing microtubule plus end of cytoplasmic microtubule; microtubule plus end of cytoplasmic microtubule; microtubule plus-end of cytoplasmic microtubule
Parent terms: is a microtubule plus-end; part of cytoplasmic microtubule
Aspect: cellular component
Evidence codes: IEA electronic annotation

Genes annotated directly (2):
- STU2: located in, IEA
- CAALFM_C307770CA (uncharacterized protein): located in, IEA
